# Octopamine

Organism: Homo sapiens
Source: Harmonizome dataset CTD Gene-Chemical Interactions
Set type: chemical
Association: gene-chemical associations by manual literature curation
Measurement: association by literature curation

Octopamine is a biogenic phenylethanolamine, which has been found to act as a neurotransmitter, neurohormone or neuromodulator in invertebrates. (Chemical Entities of Biological Interest Ontology, CHEBI_17134)

Genes (7):
- SLC6A2 (solute carrier family 6 member 2)
- ADRB1 (adrenoceptor beta 1)
- ADRB3 (adrenoceptor beta 3)
- SLC6A3 (solute carrier family 6 member 3)
- SLC6A4 (solute carrier family 6 member 4)
- ADRB2 (adrenoceptor beta 2)
- TAAR1 (trace amine associated receptor 1)

Link: http://ctdbase.org/detail.go?type=chem&acc=D009655
